myeloid leukemia
Homo sapiens, Rat Genome Database disease ontology annotations

A leukemia that is located in myeloid tissue.

Identifier: DOID:8692
Synonyms: Granulocytic Leukemia; granulocytic leukemias; leukaemia myelogenous; Myelocytic Leukemia; Myelocytic Leukemias; Myelogenous Leukemia
Parent terms: is a leukemia
Child terms with annotated genes: juvenile myelomonocytic leukemia (21); atypical chronic myeloid leukemia, BCR-ABL1 negative (4); chronic myelomonocytic leukemia (9); monocytic leukemia (3); chronic myeloid leukemia (84); myeloid sarcoma (3); acute myeloid leukemia (5095)
Further genes annotated only to more specific terms: 5097
Evidence codes: EXP inferred from experiment; IAGP association of genotype and phenotype; IDA direct assay; IEP expression pattern; IMP mutant phenotype; ISO sequence orthology

Genes annotated directly (45):
- AGO2 (argonaute RISC catalytic component 2): EXP from CTD PMID:21535412
- ATG2B (autophagy related 2B): EXP from CTD PMID:26280900
- BCR (BCR activator of RhoGEF and GTPase): ISO from OMIA PMID:21143615
- CAMLG (calcium modulating ligand): IEP PMID:12031912
- CBX7 (chromobox 7): treatment, IDA PMID:26343356
- CDO1 (cysteine dioxygenase type 1): EXP from CTD PMID:40369079
- CSF3 (colony stimulating factor 3): disease progression, IEP PMID:7510191
- DHFR (dihydrofolate reductase): ISO PMID:12649191
- ERG (ETS transcription factor ERG): IMP PMID:23719302
- ESR2 (estrogen receptor 2): ISO PMID:12740446
- FGFR1 (fibroblast growth factor receptor 1): IMP PMID:19506298
- FLT3 (fms related receptor tyrosine kinase 3): ISO PMID:17936561
- GATA1 (GATA binding protein 1): ISO PMID:23719302
- GATA2 (GATA binding protein 2): disease progression, IAGP PMID:19304323
- GFI1 (growth factor independent 1 transcriptional repressor): ISO PMID:21732494
- GSKIP (GSK3B interacting protein): EXP from CTD PMID:26280900
- GSTM1 (glutathione S-transferase mu 1): disease progression, IAGP PMID:11906705; IAGP PMID:16313269
- GSTP1 (glutathione S-transferase pi 1): susceptibility, IAGP PMID:20843134
- GSTT1 (glutathione S-transferase theta 1): disease progression, IAGP PMID:18760837 | susceptibility, IAGP PMID:21254556
- HDAC2 (histone deacetylase 2): EXP from CTD PMID:21535412
- IFNG (interferon gamma): treatment, IAGP PMID:20959405
- IGFBP3 (insulin like growth factor binding protein 3): IEP PMID:23716272
- KMT2A (lysine methyltransferase 2A): EXP from CTD PMID:17463288
- KMT2E (lysine methyltransferase 2E (inactive)): EXP from CTD PMID:18854576
- MECOM (MDS1 and EVI1 complex locus): EXP from CTD PMID:23770046
- MN1 (MN1 proto-oncogene, transcriptional regulator): IAGP PMID:7731705
- MPL (MPL proto-oncogene, thrombopoietin receptor): IEP PMID:10621836
- NQO1 (NAD(P)H quinone dehydrogenase 1): EXP from CTD PMID:11882782
- NSD3 (nuclear receptor binding SET domain protein 3): IAGP PMID:11986249
- PDGFRA (platelet derived growth factor receptor alpha): IMP PMID:24486648
- PECAM1 (platelet and endothelial cell adhesion molecule 1): IEP PMID:23772643
- PRAME (PRAME nuclear receptor transcriptional regulator): severity, IMP PMID:16103086
- PRDX2 (peroxiredoxin 2): EXP from CTD PMID:16932348
- RAD21 (RAD21 cohesin complex component): EXP from CTD PMID:23955599
- SETBP1 (SET binding protein 1): EXP from CTD PMID:23832012
- SMARCD2 (SWI/SNF related BAF chromatin remodeling complex subunit D2): EXP from CTD PMID:28369036
- SMC1A (structural maintenance of chromosomes 1A): EXP from CTD PMID:23955599
- SMC3 (structural maintenance of chromosomes 3): EXP from CTD PMID:23955599
- SNCA (synuclein alpha): IEP PMID:21264917
- SPI1 (Spi-1 proto-oncogene): EXP from CTD PMID:17361223
- SRSF1 (serine and arginine rich splicing factor 1): IEP PMID:23228155
- STAG2 (STAG2 cohesin complex component): EXP from CTD PMID:23955599
- TOP2B (DNA topoisomerase II beta): EXP from CTD PMID:16932348
- UGT1A1 (UDP glucuronosyltransferase family 1 member A1): treatment, IAGP PMID:23609856
- VEGFA (vascular endothelial growth factor A): EXP from CTD PMID:21535412

Shown not to apply (1):
- GSTT1 : no association, IAGP PMID:16313269
